Organism: Homo sapiens
Source: Human Phenotype Ontology gene annotations

Genes with this phenotype in their diseases (11):
- NDP (norrin cystine knot growth factor NDP): Norrie disease (ORPHA:649, frequent)
- GNAQ (G protein subunit alpha q): Familial multiple nevi flammei (ORPHA:624, occasional)
- THBS2 (thrombospondin 2): Ehlers-Danlos syndrome, classic-like, 3 (OMIM:620865, 2/2)
- AGGF1 (angiogenic factor with G-patch and FHA domains 1): Capillary-lymphatic-venous malformation with segmental distribution (ORPHA:90308, very frequent)
- PROC (protein C, inactivator of coagulation factors Va and VIIIa): Severe hereditary thrombophilia due to congenital protein C deficiency (ORPHA:745, occasional)
- PIK3CA (phosphatidylinositol-4,5-bisphosphate 3-kinase catalytic subunit alpha): Capillary-lymphatic-venous malformation with segmental distribution (ORPHA:90308, very frequent)
- PTEN (phosphatase and tensin homolog): Proteus-like syndrome (ORPHA:2969, frequent); Segmental outgrowth-lipomatosis-arteriovenous malformation-epidermal nevus syndrome (ORPHA:137608, very frequent)
- PROS1 (protein S): Severe hereditary thrombophilia due to congenital protein S deficiency (ORPHA:743, occasional)
- SMOC1 (SPARC related modular calcium binding 1): Microphthalmia with limb anomalies (ORPHA:1106, occasional)
- GJC2 (gap junction protein gamma 2): GJC2-related late-onset primary lymphedema (ORPHA:568051, occasional)
- ATP7A (ATPase copper transporting alpha): Menkes disease (ORPHA:565, frequent); Occipital horn syndrome (ORPHA:198, frequent)

Further genes annotated to more specific terms (30):
- AEBP1 (AE binding protein 1)
- ARVCF (ARVCF delta catenin family member)
- C1R (complement C1r)
- C1S (complement C1s)
- CLCNKB (chloride voltage-gated channel Kb)
- COL3A1 (collagen type III alpha 1 chain)
- COMT (catechol-O-methyltransferase)
- ENG (endoglin)
- EPHB4 (EPH receptor B4)
- FIBP (FGF1 intracellular binding protein)
- FLT4 (fms related receptor tyrosine kinase 4)
- FOXC2 (forkhead box C2)
- G6PC3 (glucose-6-phosphatase catalytic subunit 3)
- GP1BB (glycoprotein Ib platelet subunit beta)
- HIRA (histone cell cycle regulator)
- JMJD1C (jumonji domain containing 1C)
- KIF5A (kinesin family member 5A)
- NOTCH3 (notch receptor 3)
- PIEZO1 (piezo type mechanosensitive ion channel component 1 (Er blood group))
- RASA1 (RAS p21 protein activator 1)
- RREB1 (ras responsive element binding protein 1)
- SEC24C (SEC24 homolog C, COPII component)
- SLC12A3 (solute carrier family 12 member 3)
- SLC29A3 (solute carrier family 29 member 3)
- SMAD2 (SMAD family member 2)
- SMAD3 (SMAD family member 3)
- TBX1 (T-box transcription factor 1)
- TGFB2 (transforming growth factor beta 2)
- UFD1 (ubiquitin recognition factor in ER associated degradation 1)
- VHL (von Hippel-Lindau tumor suppressor)

Phenotype: Venous insufficiency
Identifier: HP:0005293
Synonyms: Poorly functioning veins
Parent terms: is a Abnormal venous morphology
Child terms with annotated genes: Varicose veins (32)
